COPI coating of Golgi vesicle
Bos taurus, Gene Ontology annotations

The addition of COPI proteins and adaptor proteins to Golgi membranes during the formation of transport vesicles, forming a vesicle coat.

Identifier: GO:0048205
Synonyms: COPI coating of Golgi-derived vesicle
Parent terms: is a Golgi transport vesicle coating; part of COPI-coated vesicle budding
Aspect: biological process
Evidence codes: IBA biological aspect of ancestor; IEA electronic annotation; ISS sequence or structural similarity

Genes annotated directly (3):
- TMED9 (transmembrane emp24 protein transport domain containing 9): involved in, ISS; IBA; IEA
- ARFGAP2 (ADP ribosylation factor GTPase activating protein 2): involved in, IEA; ISS; IBA
- ARFGAP3 (ADP ribosylation factor GTPase activating protein 3): involved in, ISS; IBA
